Organism: Homo sapiens
Source: ChEA3 tissue library, hematopoietic
Content: genes co-expressed with the factor in samples of this tissue

Co-expressed genes (300):
CTD-2349P21.1, RP1-72A23.1, SOBP, OVGP1, CCDC184, TMCO5A, DRICH1, TRIM7, SRPK2P1, LIN37, TCHH, RAB9B, OR13D1, C10orf88, MFN1, EIF4EP3, NLRP9, BTNL2, CLIP4, RPS12P20, AMACR, BNIP3P35, RP11-520H14.1, CYP4F35P, RPL17P49,
GPATCH1, TCEAL2, HERC2P7, BEX1, COX6CP16, PLGLB2, ZC2HC1A, NIPSNAP2, CAPN3, ZNF180, SDK1, RP11-151H2.3, EFEMP2, RP11-182I10.1, RP1-161C16.1, PARP11, GLYATL1P4, RP11-214K3.25, TUSC2, RPL31P7, DLG2, NCOA6, RP11-342F17.1, HNRNPA1P69, ANAPC1,
RNF2, CCDC144A, HEYL, CTD-2015H6.2, CEP57L1P1, RP11-457K10.2, AGL, RP11-288G3.3, STYK1, DENND11, RPL23AP38, OR3D1P, ZNF638, OR7E59P, SPRYD3, SLC40A1, RGPD2, ZXDC, RP11-471B18.1, MTND1P9, RP11-480N24.4, CEP57L1, RPLP1P11, RP13-258O15.1, ALPK1,
ZNF567, PHF2P2, CTD-3141N22.1, ARL17B, RP11-438F14.10, RP11-1072N2.4, TSPAN8, CD302, SOS2, SUMO2P13, ASNSP4, RRM2B, TPT1P12, NUDT3, PLA2G2A, ECI2, RPSAP44, TGFBRAP1, UPK1A, RP11-214N15.5, TMCC3, UGT2A3, RP11-796G6.1, JADE2, PRKAB1,
SCGB1D2, TFDP2, CTD-2012J19.1, SLC35A3, DYRK1A, PFN1P2, ZNF232, RP11-1029M24.1, SPATA6, RP11-1267H10.1, OTUB2, FOXO1, TAS2R13, GUCY1B1, NPIPB6, CASP6, LRRC37A17P, C1RL, PLB1, TRAPPC4, CTD-3092A11.3, SUMO2P8, SCAP, STOX2, FTCD,
RPSAP19, TMSB10P2, ZNF235, RP11-244J10.1, VAMP4, TFEC, FAM86MP, APOBEC3G, RPL7P16, NACAP2, ZSWIM5P1, AC073264.10, OR4P4, RP5-836E8.1, MORC3, RP1-273G13.1, PHB1P19, RP11-377D9.1, ELOCP19, MORF4L2P1, RP11-883G10.1, DEF8, TP53TG3C, SLF2, MAT1A,
TLK2P1, AC136612.1, KAT6A, ARSL, CTD-3214H19.12, AP000641.1, UVSSA, TBCEL, ZFYVE9, YY1, KDM4E, INTS8, AC011742.3, MTND6P11, TPRKBP1, RP11-32P22.1, CCDC181, OR6B3, GPRASP1, CRBN, CTB-50E14.5, BBS4, EGFEM1P, ORC5, RP4-798A17.5,
AC026954.6, AP000797.1, ABHD3, RP11-689E3.2, ACP3, NOL10, CYCSP5, SOWAHA, C22orf39, ZNF334, ARHGEF6, NKAP, CHMP2B, KIF13A, RP11-680H20.1, MUC13, AL121578.5, EXOSC8, AASS, MTND1P24, ZSCAN5B, SLC9A8, AC144530.1, CHIC2, CCNT1,
PATE3, AC003080.4, MRPS18B, TTC39B, WASHC3, RPSAP67, IQGAP2, NGRN, MARK2P15, AC004381.6, RPL23AP36, LRFN5, KIAA1217, ERC1, CTD-2194F4.2, RNF4, EIF4A2P2, SYCP2, RP11-864G5.1, SLC10A1, RP1-182O16.1, SLC39A2, RPS12P23, ZNF548, TBPL1,
RANP2, FKBP4P6, DEFB132, FMR1, NEFH, COBLL1, EIF1P7, GOLGA8B, GNB3, OR8U1, ATMIN, KL, CTC-830E23.1, LY6H, ATXN7L1, EML6, LRRCC1, RP11-492I2.1, SLC45A2, PPP2R2B, GAPDHP59, TULP2, PPM1M, LRRC56, BLVRA,
SYNE1, BDP1, ZBTB8A, TMEM86A, ZNF322, AC105052.1, RP11-46I8.1, CTB-51E13.1, RLIG1, ZNF540, RP11-176H8.3, TPM4P1, GJA6P, RPL7P35, AC017079.4, AC009414.1, RP4-631H13.6, ANXA5, LL0XNC01-131B10.2, RPL7P13, AC073464.6, AC092638.1, RP11-10F11.4, DYNC1I2P1, OR9R1P,
RPL34P31, PPFIA3, TTBK2, MAP2K6, GJB1, TPT1P9, NCOR1, RP11-390G14.1, HACD1, RP11-807E13.3, EEF1A1P3, ZCCHC10, CSDE1, LCOR, RP5-937E21.8, FTH1P23, ATP6AP1L, RPL34P6, LRIG3, CEP128, CIBAR1P1, EIF4EP5, GATB, CWH43, ZNF815P

Transcription factor: NR3C2 (nuclear receptor subfamily 3 group C member 2)
